# LMBRD2

Organism: Homo sapiens
Source: miEAA, miRTarBase mature

microRNAs (18):
- hsa-miR-129-5p
- hsa-miR-3117-5p
- hsa-miR-335-5p
- hsa-miR-33b-3p
- hsa-miR-4433b-3p
- hsa-miR-4446-5p
- hsa-miR-4735-5p
- hsa-miR-4775
- hsa-miR-514a-3p
- hsa-miR-514b-3p
- hsa-miR-515-3p
- hsa-miR-519e-3p
- hsa-miR-544a
- hsa-miR-548at-5p
- hsa-miR-590-3p
- hsa-miR-627-3p
- hsa-miR-6738-3p
- hsa-miR-6814-5p
